Organism: Rattus norvegicus
Source: Rat Genome Database disease ontology annotations
Evidence codes: ISO sequence orthology

Genes annotated directly (1):
- Ift172 (intraflagellar transport 172): ISO from OMIM; ISO from ClinVar PMID:16199547

Disease: retinitis pigmentosa 71
A retinitis pigmentosa that has material basis in mutation in the IFT172 gene on chromosome 2p23.
Identifier: DOID:0110363
Synonyms: RP71
Parent terms: is a autosomal recessive disease; is a retinitis pigmentosa
